DNA replication origin binding
Homo sapiens, Harmonizome dataset GO Molecular Function Annotations 2023

Interacting selectively and non-covalently with the DNA replication origin, a unique DNA sequence of a replicon at which DNA replication is initiated and proceeds bidirectionally or unidirectionally. (Gene Ontology, GO_0003688)

Link: http://amigo.geneontology.org/amigo/term/GO:0003688
Set type: molecular function
Association: gene-molecular function associations from curated gene annotations
Measurement: association by literature curation

Genes (14):
DDX11, KAT7, ORC4, ORC5, CDC6, GRWD1, CDC45, HSPD1, ORC3, DHX9, MCM10, ORC2, ORC1, POLA1
